ML141
Homo sapiens, Probes & Drugs

Targets (10):
- ALDH1A1 (aldehyde dehydrogenase 1 family member A1): biochemical pActivity 4.8
- ATM (ATM serine/threonine kinase): biochemical pActivity 4.6
- CDC42 (cell division cycle 42): biochemical pActivity 5.76
- GAA (alpha glucosidase): biochemical pActivity 4.4
- GLA (galactosidase alpha): biochemical pActivity 4.45
- IMPA1 (inositol monophosphatase 1): biochemical pActivity 4.8
- KDM4E (lysine demethylase 4E): biochemical pActivity 4.6
- MAPT (microtubule associated protein tau): biochemical pActivity 4.93
- NPSR1 (neuropeptide S receptor 1): biochemical pActivity 4.9
- PDE5A (phosphodiesterase 5A): biochemical pActivity 5.42
